# lymphatic malformation 8

Organism: Homo sapiens
Source: GenCC gene-disease validity submissions

Genes (1):
- CALCRL (calcitonin receptor like receptor): limited (unknown, Labcorp Genetics (formerly Invitae)) PMID:30115739

Identifier: MONDO:0032907
